R343
Homo sapiens, Probes & Drugs

Targets (6):
- LYN (LYN proto-oncogene, Src family tyrosine kinase): biochemical pActivity 7.52
- SYK (spleen associated tyrosine kinase): inhibitor; biochemical pActivity 8.74; drug target
- FGFR4 (fibroblast growth factor receptor 4): biochemical pActivity 6.66
- LCK (LCK proto-oncogene, Src family tyrosine kinase): biochemical pActivity 6.94
- JAK2 (Janus kinase 2): biochemical pActivity 6.89
- EGFR (epidermal growth factor receptor): biochemical pActivity 7.46
